# 15482854-Table3

Organism: Homo sapiens
Source: Harmonizome dataset GeneSigDB Published Gene Signatures
Set type: PubMedID
Association: gene-PubMedID associations by PubMedID of publication reporting gene signature
Measurement: association by data aggregation

Genes (23):
- CCNA2 (cyclin A2)
- TK1 (thymidine kinase 1)
- STK24 (serine/threonine kinase 24)
- BUB1 (BUB1 mitotic checkpoint serine/threonine kinase)
- TCEA1 (transcription elongation factor A1)
- PPP1CA (protein phosphatase 1 catalytic subunit alpha)
- CD84 (CD84 molecule)
- NUCB2 (nucleobindin 2)
- TNFRSF1A (TNF receptor superfamily member 1A)
- LGMN (legumain)
- CCT5 (chaperonin containing TCP1 subunit 5)
- MAP4K4 (mitogen-activated protein kinase kinase kinase kinase 4)
- SEPTIN7 (septin 7)
- SRP72 (signal recognition particle 72)
- PPM1G (protein phosphatase, Mg2+/Mn2+ dependent 1G)
- HCFC1 (host cell factor C1)
- UBE3A (ubiquitin protein ligase E3A)
- PPP2R5C (protein phosphatase 2 regulatory subunit B'gamma)
- CAPZA1 (capping actin protein of muscle Z-line subunit alpha 1)
- IRAG2 (inositol 1,4,5-triphosphate receptor associated 2)
- FCGRT (Fc gamma receptor and transporter)
- RGS13 (regulator of G protein signaling 13)
- MAP3K7 (mitogen-activated protein kinase kinase kinase 7)

Study: PMID:15482854
Link: http://genesigdb.org/genesigdb/signaturedetail.jsp?signatureId=15482854-Table3
